Phenotype: vegetative growth: decreased (sodium chloride)
Species: Saccharomyces cerevisiae S288C
Database: Saccharomyces Genome Database phenotype annotations
Parent terms: is a vegetative growth: decreased

Genes whose perturbation gives this phenotype (2):
- GUP1 (O-acyltransferase): null, classical genetics, glucose (2%), 2.5-fold greater lag phase in salt-stressed mutant cells grown in glucose PMID:10931309
- TRK1 (Trk1p): null, classical genetics, SDAP agar supplemented with KCl (50 mM) PMID:12535075
